Set: hydrogen peroxide metabolic process (GO:0042743)
Species: Danio rerio
Database: FishEnrichr library GO Biological Process 2018
Set type: genes annotated to a Gene Ontology biological process

Genes (19):
- ba2
- cat (catalase)
- duox (dual oxidase)
- hbaa1 (hemoglobin, alpha adult 1)
- hbaa2 (hemoglobin, alpha adult 2)
- hbae1.1 (hemoglobin, alpha embryonic 1.1)
- hbae3 (hemoglobin alpha embryonic-3)
- hbae4 (hemoglobin alpha embryonic-4)
- hbae5 (hemoglobin, alpha embryonic 5)
- hbba1 (hemoglobin, beta adult 1)
- hbba2 (hemoglobin, beta adult 2)
- hbbe2 (hemoglobin beta embryonic-2)
- hbbe3 (hemoglobin beta embryonic-3)
- prdx1 (peroxiredoxin 1)
- prdx2 (peroxiredoxin 2)
- prdx4 (peroxiredoxin 4)
- prdx5 (peroxiredoxin 5)
- prdx6 (peroxiredoxin 6)
- si:ch211-5k11
